sleep
Gallus gallus, Gene Ontology annotations

Any process in which an organism enters and maintains a periodic, readily reversible state of reduced awareness and metabolic activity. Usually accompanied by physical relaxation, the onset of sleep in humans and other mammals is marked by a change in the electrical activity of the brain.

Identifier: GO:0030431
Parent terms: is a multicellular organismal process
Child terms with annotated genes: circadian sleep/wake cycle, sleep (1)
Aspect: biological process
Evidence codes: IBA biological aspect of ancestor

Genes annotated directly (1):
- HCRT (hypocretin neuropeptide precursor): involved in, IBA

Further genes annotated to more specific terms (1):
PLN
